Human Micro Ves
Homo sapiens, Enrichr library Enrichr Users Contributed Lists 2020

Set type: gene lists contributed by users
Resource: https://maayanlab.cloud/Enrichr

Genes (272):
HBA1, EIF4A1, PSAT1, GSN, EEF1A1, ACTN3, ANXA6, CTNNA1, YWHAE, RPS14, NME2P1, PGK1, MYOF, RAB5C, RPSA2, MTHFD1, MFGE8, RPLP2, LTF, ACTN4, LGALS1, PTMA, PHB2, EEF1A1P5, LDHAL6A,
RPS2, HBB, ATP1A1, ATP2B1, VCP, THY1, RPLP0P6, TFRC, SLC7A5, PGD, TGM2, TUBB, ATP1A2, ITGB3, CALR, ACTN2, KRT5, KRT6C, APOH, PCBP1, LRP1, LDHB, SLC1A5, RPL13, EZR,
CORO1A, RAC2, DSTN, ATP2B4, TAGLN, STIP1, TPM2, CFL1, ENG, MAP1A, MARCKS, NME1-NME2, CALM3, C4B, ACTA2, HSPD1, RPL11, ANPEP, MDH1, CD59, ITGB1, HSPB1, YWHAH, EDIL3, A2M,
MSN, PGRMC2, FAP, RAB1A, CLTC, C4B_2, CORO1C, RPS25, PDIA3, TMSB4X, YWHAQ, HNRNPK, HSPA1B, RPL15, MVP, RPL4, APOC3, CANX, RAP1BL, PHGDH, PCBP3, GART, NT5E, HSP90AA4P, COL3A1,
RNH1, MT1X, PKM, GPI, HSP90B1, STIM2, SH3BGRL3, RPS8, HSPA1L, PGAM2, AHSG, ALDOA, AFP, S100A11, TUBA1C, CACNA2D1, TPI1, AHNAK, A1BG, HSPG2, ARHGDIA, GNA12, STOM, KRT6A, ANXA1,
P4HB, ITIH2, DES, RAB10, APOE, ENO1, PRDX5, CAPZA1, YWHAZ, FLNA, PDCD6IP, RAP1B, RAB35, CAPNS1, PDIA6, ACTB, LDHA, KRT6B, KRT2, ANXA11, SOD1, DPYSL2, RPL19, CDC42, TPM4,
SLC25A3, TRAP1, RHOA, GNB1, GNAS, KRT14, CALD1, DCTN2, MIF, CD99, CCT6A, RAB7A, ITGAV, HNRNPU, C3, ALCAM, CLIC1, RPL12, DMBT1, RPL8, MT2A, ANXA5, FN1, ANXA2P2, LDHAL6B,
TUBA1B, SERPINF2, CD44, HBD, CCT7, EEF2, KRT1, ALDOC, MYL6, CYB5R3, HSPA9, RPL7, C4A, RPS12, WDR1, VIM, VDAC1, PSMC5, F2, GC, CCT4, HSPA8, PLS3, BASP1, HSP90B2P,
CLIC4, KPNB1, FLNC, PGAM1, MYH9, RAN, RPL27A, PFN1, RTN4, YWHAB, IQGAP1, SLC2A1, TLN1, NME2, RHOQ, HSPA4, VDAC2, GSTP1, S100A6, HSP90AB3P, ARF4, VAT1, CALM2, PRDX1, CKAP4,
HSPA5, FHL2, ALB, GDI2, RPL5, F5, COL1A2, HSP90AB1, YBX1, KRT13, ARPC1B, TF, KRT15, HSP90AA1, DYNC1H1, KRT10, ACTN1, RPLP0, SPTAN1, FLNB, ENO3, GAPDH, UBA1, ACTR3, BSG,
PLEC, GNB4, RPSA, PPIA, TKT, UGDH, RAB5B, TPM1, AHCY, CAP1, GNG12, GNAI2, PGAM4, RACK1, SLC25A5, TPM3, ANXA2, HBA2, YWHAG, COL1A1, KRT9, RPL18
